# glucocorticoid biosynthetic process

Organism: Rattus norvegicus
Source: Gene Ontology annotations
Aspect: biological process
Evidence codes: IBA biological aspect of ancestor; IDA direct assay; IEA electronic annotation; ISO sequence orthology; ISS sequence or structural similarity

The chemical reactions and pathways resulting in the formation of glucocorticoids, hormonal C21 corticosteroids synthesized from cholesterol.

Genes annotated directly (9):
- Crh (corticotropin releasing hormone): acts upstream of or within, ISO
- Cyp11a1 (cytochrome P450, family 11, subfamily a, polypeptide 1): involved in, IBA
- Cyp11b1 (cytochrome P450, family 11, subfamily b, polypeptide 1): involved in, IDA PMID:19665544; IBA; IEA
- Cyp11b2 (cytochrome P450, family 11, subfamily b, polypeptide 2): involved in, IDA PMID:11832364; IBA
- Cyp17a1 (cytochrome P450, family 17, subfamily a, polypeptide 1): acts upstream of or within, ISO | involved in, IEA
- Cyp21a1 (cytochrome P450, family 21, subfamily a, polypeptide 1): involved in, IBA; ISO
- Hsd11b1 (hydroxysteroid 11-beta dehydrogenase 1): involved in, IDA PMID:12460758
- Hsd3b1 (hydroxy-delta-5-steroid dehydrogenase, 3 beta- and steroid delta-isomerase 1): involved in, ISO
- Star (steroidogenic acute regulatory protein): involved in, ISS; ISO

Further genes annotated to more specific terms (2):
- Cacna1h (calcium voltage-gated channel subunit alpha1 H)
- Cyp11b3 (cytochrome P450, family 11, subfamily b, polypeptide 3)

Identifier: GO:0006704
Synonyms: glucocorticoid anabolism; glucocorticoid biosynthesis; glucocorticoid formation; glucocorticoid synthesis
Parent terms: is a glucocorticoid metabolic process; is a steroid hormone biosynthetic process
Child terms with annotated genes: cortisol biosynthetic process (6)
